Organism: Homo sapiens
Source: GTRD 20.06
Method: at least one ChIP-seq meta-cluster of the factor in the promoter, -1000 to +100 bp from the transcription start site

Bound genes (2):
- ATF4 (activating transcription factor 4)
- ENSG00000232595

Factor: ZNF114 (zinc finger protein 114)
